Organism: Homo sapiens
Source: MSigDB 2026.2.Hs, GO biological process

Members (599):
ABCA2, ABI1, ABL1, ACP4, ACVR2A, ADARB1, ADCY8, ADCYAP1, ADGRB1, ADIPOQ, AGAP2, AGT, AIDA, AKT1, AKT1S1, AKTIP, ALS2, AMER1, ANGPT1, ANGPT4, APC, ARAF, ARL2BP, ARNT, ARRB1,
ARRDC3, ARRDC4, ATG101, ATG13, ATG14, ATG7, AXIN1, BAG2, BAG5, BANK1, BCCIP, BCL10, BEX1, BEX2, BEX3, BEX4, BIRC2, BIRC3, BIRC7, BIRC8, BLM, BMAL1, BMI1, BMP2, BMP4,
BRAF, BRAT1, BRMS1, C3, C9orf72, CACTIN, CACUL1, CADM4, CALCA, CAMKK2, CAMLG, CAPN3, CARD10, CARD14, CASS4, CAV1, CCAR2, CCDC88A, CCNE2, CCNG1, CCNK, CCNT1, CCNT2, CCNY, CD300A,
CD80, CDC14B, CDC20, CDC25A, CDC25C, CDC37, CDC6, CDK1, CDK12, CDK5R1, CDK5R2, CDK5RAP1, CDK5RAP3, CDKN1A, CDKN1B, CDKN2A, CDKN3, CDYL, CEACAM1, CENPS, CENPX, CEP295, CEP43, CEP63, CEP78,
CEP85, CHMP6, CHP1, CHRNA7, CIB1, CLIP3, CNKSR3, CNOT7, CNOT9, CNTF, COMMD1, COPS2, COPS3, COPS4, COPS5, COPS6, COPS7A, COPS7B, COPS8, COPS9, CORO1C, CREBL2, CRIPTO, CRTAP, CRY1,
CSF1R, CSPG4, CTF1, CTNNB1, CUL3, DAXX, DBNDD2, DCUN1D1, DCUN1D2, DCUN1D3, DCUN1D4, DCUN1D5, DDR2, DDRGK1, DDX3X, DEFB114, DEPTOR, DERL1, DIP2A, DIP2B, DIPK2A, DIRAS3, DMTN, DNAJA1, DNAJA3,
DNAJB2, DNAJC3, DOK7, DR1, DTX3L, DUSP7, DYNAP, ECT2, EGF, EGFR, EGR1, ELANE, EP300, EPAS1, EPHA7, ERBB2, ERBB4, ERCC6, EREG, ERRFI1, ETAA1, EZH2, FAM107A, FAM170A, FAM20A,
FANCI, FANCM, FAXDC2, FBH1, FBLN1, FBXO33, FBXO4, FBXO5, FBXW7, FER, FGF1, FGF10, FGF18, FGF19, FGF2, FGF7, FGFR1, FGFR3, FGR, FIRRM, FKBP8, FLCN, FLT1, FLT3, FLT4,
FN1, FOXF2, FRY, FSCB, FXYD1, FZR1, GABARAP, GADD45A, GAS6, GNL3, GNL3L, GOLGA2, GPER1, GPRC5A, GPS1, GPS2, GSK3A, GSK3B, GSKIP, GTF2H1, GTPBP4, HAMP, HDAC3, HDAC4, HDAC8,
HERC5, HES1, HGS, HHATL, HIF1A, HIPK3, HMGA2, HSP90AA1, HSP90AB1, HSP90AB3P, HSPA1A, HSPA1B, HSPA5, HSPB1, HSPBP1, HUWE1, IBTK, IFNG, IFNL1, IFT54, IGF1, IGFBP3, IL10, IL10RA, IL10RB,
IL11, IL12A, IL13, IL13RA1, IL15, IL18, IL20, IL21, IL2RG, IL31RA, IL34, IL4, IL4R, IL6, IL7, IL7R, INAVA, INCA1, INSM1, IP6K2, IRAK1, IRAK2, IRAK4, IRGM, ISG15,
ITCH, ITGB1BP1, ITGB2, ITLN1, IVNS1ABP, JAK2, JTB, KAT14, KAT2A, KCTD10, KDM1A, KDM4D, KDR, KIF14, KIT, KLF15, KLHL31, KLHL40, KSR1, LACRT, LAPTM5, LAT, LATS1, LATS2, LCP2,
LEP, LIF, LILRA5, LIMCH1, LRRK2, LTA, LTB, LTBR, LYN, MAD2L1, MAD2L2, MAGEA2, MAGEA2B, MAGEC2, MALT1, MAP2K1, MAP2K2, MAP2K3, MAP3K4, MAP3K7, MAPK1, MAPK8IP1, MAPK9, MARCHF6-DT, MARCHF7,
MBIP, MINAR1, MIR101-1, MIR138-1, MMD, MMD2, MMP9, MOB1B, MRNIP, MST1, MST1R, MT3, MTA1, MTBP, MTOR, MUL1, MUSK, MYCBP2, MYCNOS, MYD88, MYDGF, N4BP1, NDFIP1, NDFIP2, NDUFS4,
NEDD9, NEK10, NHERF1, NIBAN1, NLRP2B, NNMT, NOD2, NOLC1, NOP53, NPPA, NPTN, NRG1, NSD1, NSMCE3, NXN, ODAM, OGT, OSM, OTUD4, P3H1, PAQR3, PARD3, PARK7, PARP10, PARP14,
PARP9, PAXIP1, PDCD10, PDCD4, PDCD6, PDCL3, PDGFB, PDGFRB, PEF1, PELI2, PER2, PHF23, PHIP, PIAS1, PIAS3, PIAS4, PIBF1, PIK3C3, PIK3CA, PIK3CG, PIK3R5, PIK3R6, PILRB, PIN1, PINK1,
PINX1, PKIA, PKMYT1, PLAA, PLAUR, PLXNB2, PPIA, PPM1E, PPP1R15B, PRICKLE1, PRKAR1A, PRKAR1B, PRKAR2A, PRKAR2B, PRKCE, PRKCG, PRKDC, PRKN, PRLR, PRMT3, PROM2, PRR5L, PSMD10, PTEN, PTK2B,
PTK6, PTPN1, PTPN13, PTPN2, PTPN22, PTPRC, PTPRJ, PTTG1IP, PYCARD, RAB3GAP1, RAB3GAP2, RABL3, RAC1, RACK1, RAF1, RALBP1, RAP1A, RAP2B, RAP2C, RAPGEF2, RARRES2, RASD2, RASGRP1, RASSF1, RASSF2,
RB1, RB1CC1, RBX1, RELA, RGS14, RHOA, RIPK1, RIPK2, RIPK3, RPS2, RPS3, RSPO1, RTRAF, RWDD3, S100A12, SAE1, SAMSN1, SASH1, SEMA4D, SENP2, SEPTIN4, SERTAD1, SESN2, SFN, SFRP1,
SFRP2, SGF29, SH3RF2, SIAH2, SIRT1, SIRT2, SIRT7, SLIT2, SMG8, SNX6, SNX9, SOCS4, SOCS5, SPHK1, SPOPL, SPRTN, SPRY2, SPSB4, SQSTM1, SRCIN1, STAT2, STK11, STK33, STK38, STK4,
STOX1, STRADA, STRADB, STUB1, SVBP, SVIP, SYAP1, TAB2, TADA2A, TADA3, TAF1, TAF7, TANK, TAOK3, TARBP2, TARDBP, TBC1D7, TBX1, TCF25, TENM1, TFAP4, TGFBR1, THPO, THY1, TLR3,
TLR6, TMIGD1, TNFAIP3, TNFRSF10A, TNFRSF10B, TNFRSF18, TNFRSF1A, TNFRSF1B, TNFSF15, TNFSF18, TNIP1, TNK2, TOLLIP, TOM1L1, TPD52L1, TPPP, TPX2, TRAF2, TRAF4, TRAF6, TRIB1, TRIB2, TRIB3, TRIM21, TRIM44,
TRIM6, TSG101, TSPO, TSPYL2, TSPYL5, TTC36, U2AF2, UBA2, UBB, UBE2C, UBE2D1, UBE2K, UBE2L3, UBE2N, UBE2S, UBE2V1, UBE2V2, UBE3A, UBQLN1, UBXN1, UFL1, ULK1, UNC119, USP4, USP44,
UVRAG, VCP, VEGFA, VEGFB, VPS25, VPS28, WASHC1, WDFY2, WDR5, WFS1, WNK1, WNK3, WNT5A, XBP1, XIAP, YEATS2, YWHAG, ZBED3, ZC3H12A, ZFP91, ZFYVE28, ZGPAT, ZNF268, ZZZ3

Set: GOBP_REGULATION_OF_PROTEIN_MODIFICATION_PROCESS
regulation of protein modification process
Exact source: GO:0031399
